# pyruvate transmembrane transport

Organism: Rattus norvegicus
Source: Gene Ontology annotations
Aspect: biological process
Evidence codes: IDA direct assay; IEA electronic annotation; ISO sequence orthology; ISS sequence or structural similarity

The directed movement of pyruvate across a membrane.

Genes annotated directly (4):
- Slc16a3 (solute carrier family 16 member 3): involved in, ISS; IEA; ISO
- Slc16a1 (solute carrier family 16 member 1): involved in, IDA PMID:9639576
- Slc16a7 (solute carrier family 16 member 7): involved in, ISS; IEA; ISO
- Slc16a11 (solute carrier family 16, member 11): involved in, IEA

Further genes annotated to more specific terms (3):
Mpc1, Mpc1l, Mpc2

Identifier: GO:1901475
Synonyms: pyruvate membrane transport
Parent terms: is a pyruvate transport; is a carboxylic acid transmembrane transport
Child terms with annotated genes: pyruvate import into mitochondria (3)
